Organism: Homo sapiens
Source: DisGeNET, all sources
Class: Finding

Score 0.1 to 0.3 (146):
- AGT (angiotensinogen)
- ALDH2 (aldehyde dehydrogenase 2 family member)
- APOH (apolipoprotein H)
- ARL3 (ARF like GTPase 3)
- BMAL1 (basic helix-loop-helix ARNT like 1)
- ATP2B1 (ATPase plasma membrane Ca2+ transporting 1)
- CACNA1D (calcium voltage-gated channel subunit alpha1 D)
- CACNB2 (calcium voltage-gated channel auxiliary subunit beta 2)
- CAPZA1 (capping actin protein of muscle Z-line subunit alpha 1)
- CDKN1B (cyclin dependent kinase inhibitor 1B)
- CLGN (calmegin)
- CLCN6 (Cl-/H+ antiporter 6)
- COL9A3 (collagen type IX alpha 3 chain)
- CSK (C-terminal Src kinase)
- CYP2C19 (cytochrome P450 family 2 subfamily C member 19)
- CYP11B2 (cytochrome P450 family 11 subfamily B member 2)
- CYP17A1 (cytochrome P450 family 17 subfamily A member 1)
- DAPK1 (death associated protein kinase 1)
- DBH (dopamine beta-hydroxylase)
- ENPEP (glutamyl aminopeptidase)
- ESRRG (estrogen related receptor gamma)
- MECOM (MDS1 and EVI1 complex locus)
- EVX1 (even-skipped homeobox 1)
- FES (FES proto-oncogene, tyrosine kinase)
- FGF5 (fibroblast growth factor 5)
- GBA1LP (glucosylceramidase beta 1 like, pseudogene)
- GDF10 (growth differentiation factor 10)
- GML (glycosylphosphatidylinositol anchored molecule like)
- GNAS (GNAS complex locus)
- GUCY1A1 (guanylate cyclase 1 soluble subunit alpha 1)
- GUCY1B1 (guanylate cyclase 1 soluble subunit beta 1)
- HFE (homeostatic iron regulator)
- HIF1A (hypoxia inducible factor 1 subunit alpha)
- HOXA3 (homeobox A3)
- HOXA11 (homeobox A11)
- HOXB7 (homeobox B7)
- HOXC4 (homeobox C4)
- INSR (insulin receptor)
- KCNJ11 (potassium inwardly rectifying channel subfamily J member 11)
- KCNK3 (potassium two pore domain channel subfamily K member 3)
- KCNMA1 (potassium calcium-activated channel subfamily M alpha 1)
- KCNQ1 (potassium voltage-gated channel subfamily Q member 1)
- LSP1 (lymphocyte specific protein 1)
- MAP4 (microtubule associated protein 4)
- BORCS8-MEF2B (BORCS8-MEF2B readthrough)
- MOV10 (Mov10 RNA helicase)
- MSRA (methionine sulfoxide reductase A)
- MTHFR (methylenetetrahydrofolate reductase)
- MYL3 (myosin light chain 3)
- MYO9B (myosin IXB)
- NFATC2 (nuclear factor of activated T cells 2)
- NOS3 (nitric oxide synthase 3)
- NPR1 (natriuretic peptide receptor 1)
- FURIN (furin, paired basic amino acid cleaving enzyme)
- PRKCA (protein kinase C alpha)
- PTPN11 (protein tyrosine phosphatase non-receptor type 11)
- PTPRG (protein tyrosine phosphatase receptor type G)
- MRPL23 (mitochondrial ribosomal protein L23)
- ATXN2 (ataxin 2)
- SIPA1 (signal-induced proliferation-associated 1)
- SLIT1 (slit guidance ligand 1)
- TBX2 (T-box transcription factor 2)
- TLL1 (tolloid like 1)
- TNNT3 (troponin T3, fast skeletal type)
- WARS1 (tryptophanyl-tRNA synthetase 1)
- WNT2B (Wnt family member 2B)
- YES1 (YES proto-oncogene 1, Src family tyrosine kinase)
- H2AC6 (H2A clustered histone 6)
- PABPC4 (poly(A) binding protein cytoplasmic 4)
- KAT2B (lysine acetyltransferase 2B)
- USP8 (ubiquitin specific peptidase 8)
- SLC28A1 (solute carrier family 28 member 1)
- QKI (QKI, KH domain containing RNA binding)
- SLC4A7 (solute carrier family 4 member 7)
- GOSR2 (golgi SNAP receptor complex member 2)
- HDAC4 (histone deacetylase 4)
- SH2B3 (SH2B adaptor protein 3)
- SLC22A7 (solute carrier family 22 member 7)
- KCNQ1OT1 (KCNQ1 opposite strand/antisense transcript 1)
- ZNF652 (zinc finger protein 652)
- NT5C2 (5'-nucleotidase, cytosolic II)
- SWAP70 (switching B cell complex subunit SWAP70)
- ADGRL2 (adhesion G protein-coupled receptor L2)
- CUX2 (cut like homeobox 2)
- ARHGEF12 (Rho guanine nucleotide exchange factor 12)
- ZNF318 (zinc finger protein 318)
- HIPK2 (homeodomain interacting protein kinase 2)
- PIPOX (pipecolic acid and sarcosine oxidase)
- CNNM2 (cyclin and CBS domain divalent metal cation transport mediator 2)
- WBP1L (WW domain binding protein 1 like)
- ST7L (suppression of tumorigenicity 7 like)
- CASZ1 (castor zinc finger 1)
- PINX1 (PIN2 (TERF1) interacting telomerase inhibitor 1)
- SOX6 (SRY-box transcription factor 6)
- KIF16B (kinesin family member 16B)
- YEATS2 (YEATS domain containing 2)
- RGL3 (ral guanine nucleotide dissociation stimulator like 3)
- JPH2 (junctophilin 2)
- PLEKHG1 (pleckstrin homology and RhoGEF domain containing G1)
- RPTOR (regulatory associated protein of MTOR complex 1)
- PPCDC (phosphopantothenoylcysteine decarboxylase)
- SLC39A8 (solute carrier family 39 member 8)
- NXN (nucleoredoxin)
- FTO (FTO alpha-ketoglutarate dependent dioxygenase)
- MAPKAP1 (MAPK associated protein 1)
- LMAN1L (lectin, mannose binding 1 like)
- SVEP1 (sushi, von Willebrand factor type A, EGF and pentraxin domain containing 1)
- NAA25 (N-alpha-acetyltransferase 25, NatB auxiliary subunit)
- APOLD1 (apolipoprotein L domain containing 1)
- ZNRF3 (zinc and ring finger 3)
- CHLSN (cholesin)
- CERS5 (ceramide synthase 5)
- RP1L1 (RP1 like 1)
- OSBPL1A (oxysterol binding protein like 1A)
- BORCS7 (BLOC-1 related complex subunit 7)
- SEZ6 (seizure related 6 homolog)
- ZNF831 (zinc finger protein 831)
- ARHGAP42 (Rho GTPase activating protein 42)
- PLEKHA7 (pleckstrin homology domain containing A7)
- NEK10 (NIMA related kinase 10)
- FGD5 (FYVE, RhoGEF and PH domain containing 5)
- CABCOCO1 (ciliary associated calcium binding coiled-coil 1)
- FBXL13 (F-box and leucine rich repeat protein 13)
- EHBP1L1 (EH domain binding protein 1 like 1)
- POC1B (POC1 centriolar protein B)
- HECTD4 (HECT domain E3 ubiquitin protein ligase 4)
- SLC25A47 (solute carrier family 25 member 47)
- IQCM (IQ motif containing M)
- HOXA-AS2 (HOXA cluster antisense RNA 2)
- XKR6 (XK related 6)
- LRRC10B (leucine rich repeat containing 10B)
- PCNX3 (pecanex 3)
- EML6 (EMAP like 6)
- CRIP3 (cysteine rich protein 3)
- CASP4LP (caspase 4 like, pseudogene)
- MIR9-2HG (MIR9-2 host gene)
- MEF2B (myocyte enhancer factor 2B)
- HOTTIP (HOXA distal transcript antisense RNA)
- LINC01602 (long independently transcribed non-coding RNA 1602)
- LINC02398 (long independently transcribed non-coding RNA 2398)
- BORCS7-ASMT (BORCS7-ASMT readthrough (NMD candidate))
- SPRY4-AS1 (SPRY4 antisense RNA 1)
- LINC01150 (long independently transcribed non-coding RNA 1150)
- LINC02227 (long independently transcribed non-coding RNA 2227)
- HIF1A-AS3 (HIF1A antisense RNA 3)
- LINC02814 (long independently transcribed non-coding RNA 2814)

Disease: Mean blood pressure
UMLS: C0428886
